Drugs and their targets in the Therapeutic Target Database (DSigDB)
Organism: Homo sapiens

3-(4'-Aminophenyl)diazenylbenzenesulfonamide: inhibitor of CA12
CHEMBL1240572: inhibitor of CA12
3-((4-hydroxyphenyl)diazenyl)benzenesulfonamide: inhibitor of CA12
N-(pentafluorophenyl)sulfamide: inhibitor of CA12
CHEMBL1164966: inhibitor of CA12, CA14
CHEMBL457996: inhibitor of CA12, CA14
CHEMBL1163382: inhibitor of CA12, CA14
CHEMBL1164878: inhibitor of CA12, CA14
CHEMBL1163376: inhibitor of CA12, CA14
CHEMBL454461: inhibitor of CA12, CA14
CHEMBL1164420: inhibitor of CA12, CA14
8-Methoxy-2-oxo-2H-chromene-3-carboxylic acid: inhibitor of CA12, CA14
CHEMBL1165071: inhibitor of CA12, CA14
CHEMBL567544: inhibitor of CA12, CA14
CHEMBL12567: inhibitor of CA12, CA14
CHEMBL1165117: inhibitor of CA12, CA14
N-propynyl amidebenzenesulphonide: inhibitor of CA12, CA14
CHEMBL1165319: inhibitor of CA12, CA14
CHEMBL1164472: inhibitor of CA12, CA14
CHEMBL1164504: inhibitor of CA12, CA14
CHEMBL186263: inhibitor of CA12, CA14
CHEMBL1165726: inhibitor of CA12, CA14
CHEMBL1164967: inhibitor of CA12, CA14
CHEMBL1164486: inhibitor of CA12, CA14
CHEMBL571519: inhibitor of CA12, CA14, CA1
6-Methoxy-2-oxo-2H-chromene-3-carboxylic acid: inhibitor of CA12, CA14, CA1
TRIETHYLENETETRAMINE: inhibitor of CA14
4-aminophenol: inhibitor of CA14
phenylsulfamide: inhibitor of CA2
2,6-Di-tert-butyl-4-methylphenol: inhibitor of CA2
2417-04-1: inhibitor of CA2
AL7182: inhibitor of CA2
4-Tolylboronic acid: inhibitor of CA2
CHEMBL1076889: inhibitor of CA2
3,3',5,5'-Tetraisopropylbiphenyl-4,4'-diol: inhibitor of CA2
dorzolamide: inhibitor of CA2; drug s of CA2
Ethyl 712: inhibitor of CA2
4-Methylimidazole: inhibitor of CA2
AL7099A: inhibitor of CA2
CYANAMIDE, (4-METHYL-2-PYRIDINYL): inhibitor of CA2
